regulation of cardiac muscle cell action potential involved in regulation of contraction
Bos taurus, Gene Ontology annotations

Any process that modulates the frequency, rate or extent of action potential creation, propagation or termination in a cardiac muscle cell contributing to the regulation of its contraction.

Identifier: GO:0098909
Parent terms: is a regulation of cardiac muscle cell action potential; part of regulation of cardiac muscle cell contraction
Aspect: biological process
Evidence codes: IEA electronic annotation

Genes annotated directly (3):
- HCN4 (hyperpolarization activated cyclic nucleotide gated potassium channel 4): involved in, IEA
- AKAP9 (A-kinase anchoring protein 9): involved in, IEA
- CAV3 (caveolin 3): involved in, IEA
